Gene group: Non-aminoacyl acyltransferases (NAAAT)
Species: Drosophila melanogaster
Database: FlyBase gene groups
Identifier: FBgg0001162
Parent terms: subgroup of Acyltransferases (AT)
Child terms with annotated genes: Fatty acid elongases (ELOVL) (20); Lysophospholipid acyltransferases (LPLAT) (9); Fatty acid synthases (FAS) (3); Palmitoyltransferases (PCSPT) (27); Unclassified non-aminoacyl acyltransferases (NAAAT-U) (40); Sirtuin lysine deacetylases (SIRT) (5); Acetyltransferases (ACTT) (55); Diacylglycerol o-acyltransferases (DGAT) (4); Glycerol-3-phosphate o-acyltransferases (GPAT) (3); Succinyltransferases (SUCT) (2); Glycine n-acyltransferases (GLYAT) (7)

Fatty acid elongases (ELOVL) (20):
CG9458, bond, Elovl7, CG8534, CG6660, CG16904, Baldspot, CG33110, CG31141, CG31522, CG18609, CG5326, Elo68beta, CG31523, CG17821, sit, CG9459, eloF, Elo68alpha, CG30008

Lysophospholipid acyltransferases (LPLAT) (9):
- oys (oysgedart)
- Agpat3 (1-Acylglycerol-3-phosphate O-acyltransferase 3)
- Agpat1 (1-Acylglycerol-3-phosphate O-acyltransferase 1)
- Agpat2 (1-Acylglycerol-3-phosphate O-acyltransferase 2)
- puml (pummelig)
- nes (nessy)
- LPCAT (Lysophosphatidylcholine acyltransferase)
- Agpat4 (1-Acylglycerol-3-phosphate O-acyltransferase 4)
- frj (farjavit)

Fatty acid synthases (FAS) (3):
FASN1, FASN2, FASN3

Palmitoyltransferases (PCSPT) (27):
CG4676 CG17196 Dnz1 lace CG18810 CG13029 CG8314 CG4956 CPT2 CG4483 CG17198 whd Zdhhc8 CG17287 Patsas Hip14 rasp CG17075 Ykt6 CG5196 CG17197 CG10344 CG17195 CG5880 app
CG1407 Spt-I

Unclassified non-aminoacyl acyltransferases (NAAAT-U) (40):
beg CG10182 CG10183 CG11353 CG12170 CG12990 CG13325 CG14204 CG14205 CG14219 CG16723 CG17597 CG17707 CG18858 CG30471 CG3106 CG31683 CG32645 CG33120 CG33337 CG34348 CG42329 CG4576 CG5892 CG8112
CG9447 CROT Dbct drd Lipt1 Lipt2 Nmt PIG-Wa PIG-Wb por schlank ScpX Taz Tcs3 Tcs4

Sirtuin lysine deacetylases (SIRT) (5):
Sirt4, Sirt6, Sirt7, Sirt2, Sirt1

Acetyltransferases (ACTT) (55):
AANATL6, Naa30B, CG1894, CG31248, muc, Elp3, CG31730, yip2, Gcn5, Acat1, Gnpnat, AANATL3, Naa40, lky, CRAT, AANATL2, speck, AANATL4, nej, CG4210, l(1)G0020, Mnat9, Tip60, Naa20A, AANATL5,
vnc, CG5122, eco, Hat1, Naa80, CG18542, Atac2, Naa30A, Naa60, chm, AANATL7, CG2938, CG17375, Gnpat, AgmNAT, Gcat, CG31493, Taf1, Hgsnat, san, TfIIB, Atat, Mtpbeta, mof, Naa20B,
CG5265, enok, ChAT, Acat2, CG32939

Diacylglycerol o-acyltransferases (DGAT) (4):
CG1941 CG1946 Dgat2 mdy

Glycerol-3-phosphate o-acyltransferases (GPAT) (3):
Gpat4, mino, CG15450

Succinyltransferases (SUCT) (2):
Alas CG5214

Glycine n-acyltransferases (GLYAT) (7):
CG12560 CG14615 CG15155 CG15628 CG17681 CG5783 Glyat
